CHKA (Homo sapiens): relations recorded in MSigDB transcription factor motif sets

CHKA has its expression controlled by REST; SP1; STAT1; STAT2.